Disease: branched-chain keto acid dehydrogenase kinase deficiency
Species: Xenopus tropicalis
Database: Alliance of Genome Resources disease annotations
Description: An amino acid metabolic disorder that is characterized by autism, epilepsy, intellectual disability, and reduced levels of branched-chain amino acids that has material basis in homozygous mutation in the branched chain keto acid dehydrogenase kinase gene (BCKDK) on chromosome 16p11.
Identifier: DOID:0090126
Synonyms: autism-epilepsy syndrome due to branched chain ketoacid dehydrogenase kinase deficiency; BCKDKD; BCKDK deficiency; BCKDK-RELATED CONDITION; BCKDK-RELATED DISORDERS
Parent terms: is a autosomal recessive disease; is a intellectual disability; is a autistic disorder; is a epilepsy; is a Metabolic Brain Diseases, Inborn; is a amino acid metabolic disorder
Evidence codes: IEA electronic annotation

Associated genes (1):
- bckdk (branched chain ketoacid dehydrogenase kinase): implicated via orthology, IEA based on BCKDK (Hsa), Bckdk (Mmu), Bckdk (Rno)
